Organism: Homo sapiens
Source: Probes & Drugs

Targets (24):
- HTR2A (5-hydroxytryptamine receptor 2A): cellular pActivity 6.48
- CHRM2 (cholinergic receptor muscarinic 2): biochemical pActivity 5.53; cellular pActivity 6.01
- NPSR1 (neuropeptide S receptor 1): biochemical pActivity 4.6
- KDM4E (lysine demethylase 4E): biochemical pActivity 4.4
- CHRM1 (cholinergic receptor muscarinic 1): biochemical pActivity 4.92; cellular pActivity 5.63
- OPRM1 (opioid receptor mu 1): biochemical pActivity 4.98
- HRH1 (histamine receptor H1): antagonist; biochemical pActivity 8.35; cellular pActivity 8.27; drug target
- ADRA2B (adrenoceptor alpha 2B): cellular pActivity 5.65
- SLC6A4 (solute carrier family 6 member 4): biochemical pActivity 5.55; cellular pActivity 6.84
- NFKB1 (nuclear factor kappa B subunit 1): biochemical pActivity 5.75
- DRD1 (dopamine receptor D1): biochemical pActivity 4.58
- HTR6 (5-hydroxytryptamine receptor 6): cellular pActivity 5.68
- CYP1A2 (cytochrome P450 family 1 subfamily A member 2): biochemical pActivity 4.9
- CYP2D6 (cytochrome P450 family 2 subfamily D member 6 (gene/pseudogene)): biochemical pActivity 6.05; cellular pActivity 5.56
- ADRA2A (adrenoceptor alpha 2A): biochemical pActivity 5.38; cellular pActivity 6.14
- CHRM5 (cholinergic receptor muscarinic 5): cellular pActivity 5.56
- HTR2B (5-hydroxytryptamine receptor 2B): cellular pActivity 6.17
- HTR2C (5-hydroxytryptamine receptor 2C): cellular pActivity 6.27
- SLC6A3 (solute carrier family 6 member 3): biochemical pActivity 5.18; cellular pActivity 5.61
- SLC6A2 (solute carrier family 6 member 2): biochemical pActivity 5.12; cellular pActivity 5.86
- LEF: biochemical pActivity 4.9
- KMT2A (lysine methyltransferase 2A): biochemical pActivity 4.4
- MEN1 (menin 1): biochemical pActivity 4.4
- KCNH2 (potassium voltage-gated channel subfamily H member 2): biochemical pActivity 5.57

Compound: METHAPYRILENE
